Organism: Homo sapiens
Source: IntOGen compendium of mutational cancer drivers

Drivers (31):
- LRP1B (LDL receptor related protein 1B): activating, (68% of 76 samples, CBIOP_WXS_BCC_UNIGE_2016_UNTREAT)
- KMT2D (lysine methyltransferase 2D): loss of function, (55% of 11 samples, CBIOP_WXS_BCC_UNIGE_2016_TREAT)
- LATS1 (large tumor suppressor kinase 1): loss of function, (22% of 76 samples, CBIOP_WXS_BCC_UNIGE_2016_UNTREAT)
- NOTCH2 (notch receptor 2): loss of function, (34% of 76 samples, CBIOP_WXS_BCC_UNIGE_2016_UNTREAT)
- PIK3CA (phosphatidylinositol-4,5-bisphosphate 3-kinase catalytic subunit alpha): activating, (14% of 76 samples, CBIOP_WXS_BCC_UNIGE_2016_UNTREAT)
- SMO (smoothened, frizzled class receptor): activating, (45% of 11 samples, CBIOP_WXS_BCC_UNIGE_2016_TREAT); (20% of 76 samples, CBIOP_WXS_BCC_UNIGE_2016_UNTREAT)
- MSN (moesin): activating, (16% of 76 samples, CBIOP_WXS_BCC_UNIGE_2016_UNTREAT)
- FLT4 (fms related receptor tyrosine kinase 4): loss of function, (18% of 11 samples, CBIOP_WXS_BCC_UNIGE_2016_TREAT)
- PPM1D (protein phosphatase, Mg2+/Mn2+ dependent 1D): loss of function, (12% of 76 samples, CBIOP_WXS_BCC_UNIGE_2016_UNTREAT)
- CASP8 (caspase 8): activating, (11% of 76 samples, CBIOP_WXS_BCC_UNIGE_2016_UNTREAT)
- CPEB3 (cytoplasmic polyadenylation element binding protein 3): activating, (11% of 76 samples, CBIOP_WXS_BCC_UNIGE_2016_UNTREAT)
- KNL1 (kinetochore scaffold 1): loss of function, (25% of 76 samples, CBIOP_WXS_BCC_UNIGE_2016_UNTREAT)
- ARHGAP35 (Rho GTPase activating protein 35): loss of function, (27% of 11 samples, CBIOP_WXS_BCC_UNIGE_2016_TREAT); (21% of 76 samples, CBIOP_WXS_BCC_UNIGE_2016_UNTREAT)
- ARHGEF10L (Rho guanine nucleotide exchange factor 10 like): loss of function, (36% of 11 samples, CBIOP_WXS_BCC_UNIGE_2016_TREAT)
- PPP6C (protein phosphatase 6 catalytic subunit): activating, (18% of 76 samples, CBIOP_WXS_BCC_UNIGE_2016_UNTREAT)
- TOP1 (DNA topoisomerase I): loss of function, (5% of 76 samples, CBIOP_WXS_BCC_UNIGE_2016_UNTREAT)
- USP6 (ubiquitin specific peptidase 6): ambiguous mode, (29% of 76 samples, CBIOP_WXS_BCC_UNIGE_2016_UNTREAT)
- FAT1 (FAT atypical cadherin 1): loss of function, (45% of 11 samples, CBIOP_WXS_BCC_UNIGE_2016_TREAT); (42% of 76 samples, CBIOP_WXS_BCC_UNIGE_2016_UNTREAT)
- PTCH1 (patched 1): loss of function, (55% of 11 samples, CBIOP_WXS_BCC_UNIGE_2016_TREAT); (57% of 76 samples, CBIOP_WXS_BCC_UNIGE_2016_UNTREAT)
- KMT2C (lysine methyltransferase 2C): activating, (55% of 76 samples, CBIOP_WXS_BCC_UNIGE_2016_UNTREAT)
- CREBBP (CREB binding lysine acetyltransferase): loss of function, (25% of 76 samples, CBIOP_WXS_BCC_UNIGE_2016_UNTREAT)
- AKAP9 (A-kinase anchoring protein 9): ambiguous mode, (26% of 76 samples, CBIOP_WXS_BCC_UNIGE_2016_UNTREAT)
- NOTCH1 (notch receptor 1): loss of function, (34% of 76 samples, CBIOP_WXS_BCC_UNIGE_2016_UNTREAT)
- PABPC1 (poly(A) binding protein cytoplasmic 1): activating, (7% of 76 samples, CBIOP_WXS_BCC_UNIGE_2016_UNTREAT)
- MYCN (MYCN proto-oncogene, bHLH transcription factor): activating, (25% of 76 samples, CBIOP_WXS_BCC_UNIGE_2016_UNTREAT)
- NACA (nascent polypeptide associated complex subunit alpha): ambiguous mode, (38% of 76 samples, CBIOP_WXS_BCC_UNIGE_2016_UNTREAT)
- MYH9 (myosin heavy chain 9): loss of function, (34% of 76 samples, CBIOP_WXS_BCC_UNIGE_2016_UNTREAT)
- CCDC6 (coiled-coil domain containing 6): loss of function, (4% of 76 samples, CBIOP_WXS_BCC_UNIGE_2016_UNTREAT)
- TP53 (tumor protein p53): loss of function, (45% of 11 samples, CBIOP_WXS_BCC_UNIGE_2016_TREAT); (62% of 76 samples, CBIOP_WXS_BCC_UNIGE_2016_UNTREAT)
- PTPN14 (protein tyrosine phosphatase non-receptor type 14): loss of function, (25% of 76 samples, CBIOP_WXS_BCC_UNIGE_2016_UNTREAT)
- FAT4 (FAT atypical cadherin 4): loss of function, (73% of 11 samples, CBIOP_WXS_BCC_UNIGE_2016_TREAT)

Gene list: Driver genes in BCC
Parent terms: is a Cancer driver genes, all tumour types
